# mesencephalic vesicle

Organism: Mus musculus
Source: Alliance of Genome Resources curated wild-type expression
Aspect: anatomical structure

Genes expressed here (17):
- Gata2 (GATA binding protein 2): (TS17, knock-in reporter) PMID:17395646
- Aimp1 (aminoacyl tRNA synthetase complex-interacting multifunctional protein 1): (TS18, RNA in situ) PMID:10878614
- Wfdc1 (WAP four-disulfide core domain 1): (TS15, RNA in situ) PMID:39947419; (TS19, RNA in situ) PMID:39947419; 1 more
- Prickle1 (prickle planar cell polarity protein 1): (TS20, RNA in situ) PMID:14516664
- H2-M3 (histocompatibility 2, M region locus 3): (TS20, RNA in situ) PMID:26040564
- Fat1 (FAT atypical cadherin 1): (TS20, RNA in situ) PMID:10741417
- St8sia2 (ST8 alpha-N-acetyl-neuraminide alpha-2,8-sialyltransferase 2): (TS18, RNA in situ) PMID:9499389; (TS14, RNA in situ) PMID:9499389; 2 more
- Foxj1 (forkhead box J1): (TS20, RNA in situ) PMID:9096351
- Prkcg (protein kinase C, gamma): (TS15, immunohistochemistry) PMID:8922669
- Ndrg2 (N-myc downstream regulated gene 2): (TS19, RNA in situ) PMID:22143493
- St8sia4 (ST8 alpha-N-acetyl-neuraminide alpha-2,8-sialyltransferase 4): (TS20, RNA in situ) PMID:9499389; (TS14, RNA in situ) PMID:9499389; 2 more
- Fam124b (family with sequence similarity 124, member B): (TS20, immunohistochemistry) PMID:23285124
- Extl3 (exostosin-like glycosyltransferase 3): (TS19, RNA in situ) PMID:15246697
- Neurog1 (neurogenin 1): (TS20, RNA in situ) PMID:9000438
- Neurog2 (neurogenin 2): (TS20, RNA in situ) PMID:9000438
- Spire2 (spire type actin nucleation factor 2): (TS19, RNA in situ) PMID:20723621
- Mab21l2 (mab-21-like 2): (TS18, RNA in situ) PMID:10495284

Identifier: EMAPA:16980
Parent terms: part of future midbrain; part of midbrain
